Organism: Homo sapiens
Source: DGIdb

Targets (4):
- AR (androgen receptor): DTC
- CYP3A4 (cytochrome P450 family 3 subfamily A member 4): DTC
- HSD17B10 (hydroxysteroid 17-beta dehydrogenase 10): DTC
- NR1I2 (nuclear receptor subfamily 1 group I member 2): PharmGKB

Compound: GRISEOFULVIN
